abnormal circulating pyruvate kinase level
Mus musculus, Mouse Genome Informatics, Mammalian Phenotype annotations of single-gene genotypes

abnormal concentration in the blood of the phosphotransferase in the glycolytic pathway that catalyzes the transfer of phosphate from phosphoenolpyruvate to ADP, forming ATP and p; deficiency results in hemolytic anemia

Identifier: MP:0010106
Synonyms: abnormal circulating ATP:pyruvate 2-O-phosphotransferase level; abnormal circulating phosphoenol transphosphorylase level; abnormal circulating phosphoenolpyruvate kinase level
Parent terms: is a abnormal circulating enzyme level

Genes whose perturbation gives this phenotype (2):
- Dmd (dystrophin, muscular dystrophy): Dmd<mdx>/Dmd<mdx> PMID:6583703; Dmd<mdx>/Y PMID:6583703; Dmd<mdx>/Y PMID:9681470; 1 more
- Sgca (sarcoglycan, alpha (dystrophin-associated glycoprotein)): Sgca<tm1Kcam>/Sgca<tm1Kcam> PMID:9744877
